# CTCFL (CCCTC-binding factor like)

Organism: Homo sapiens
Source: ChEA3 tissue library, endocrine glands
Content: genes co-expressed with the factor in samples of this tissue

Co-expressed genes (300):
GABPB2, HSD17B13, ZNF7, RP5-994D16.11, RPLP0P2, ZNF793, ZNF891, DHODH, MTCO1P2, ACBD7, RP11-314A20.1, TTYH1, ANKLE1, MTCO3P12, SLC35E3, AL354828.2, TMEM213, RPL7P6, RP11-777J24.1, RP11-24B13.2, RPS26P31, CFAP299, DNAJC7, CYP4F8, RP11-352E6.2,
ZNF724, SLC13A5, AL049794.1, CCL5, MTCO1P40, RP11-153I24.5, METTL16, CCNB3P1, LDHBP1, METTL2A, RP11-621K7.1, CYP8B1, RP11-583F2.1, MTND1P24, SLC24A2, DTWD2, RP1-302D9.5, HMGN1P34, RP11-492M19.3, POM121L13P, POU2AF1, AC011998.2, ZNF556, RP5-1046G13.2, CYP2C58P,
AC117490.2, SLC66A2P1, RP11-313C15.2, KRT43P, RP11-325M4.2, RPL36P1, CTC-788C1.2, RP11-138C24.2, RP11-443B9.1, RP11-65E10.1, RP4-730D4.1, SPINT5P, AC000111.5, ZNF70P1, MRPS21P7, RP11-496B10.1, DPY19L3, RP11-33E15.1, SEPTIN14P24, USP17L12, OR9P1P, NCSTNP1, TUBB3P2, RP11-221H10.1, AP000351.4,
CTA-125H2.3, RP1-107N3.2, RP11-37O16.8, ATP6V0E1P3, RP11-693N9.1, GTF3AP6, CTB-49A3.1, TYRL, RP11-215H18.5, RP11-507J18.1, RPS27P1, OR2T35, MTATP6P7, MTND4LP12, RP11-822E23.3, RPS29P12, RP11-756D7.1, HMGN1P33, UBE2V1P7, RP11-626I20.2, OR1A1, RP5-859I17.2, OR2T3, RP11-229C3.4, RP11-1037D22.1,
HMGB3P16, RP11-472F19.1, CTD-2542C24.9, RP11-74M13.3, RP11-1081K18.1, SLC20A1P2, SNRPGP11, ARL2BPP8, OR7G2, HNRNPH3P1, RP11-864G5.7, MARK2P10, AL355480.2, RPS26P5, SERF1AP1, DUTP4, TRBV22OR9-2, OR5G1P, AF003529.2, SNRPGP13, RP1-136J15.1, MBD3L3, RP11-754I20.1, RP11-510M2.8, CH507-254M2.5,
EIF4A3P1, CYP46A4P, AC019185.3, RP11-738O11.9, KRT128P, AC009965.1, OR4A18P, TRGJP, CYP4A44P, COX6B1P7, RP11-134N8.2, AC063976.2, CTC-461H2.2, RP11-286H14.2, OR2AS2P, AC007274.5, USP17L19, AC004987.10, RP1-203C2.2, TRIM77BP, AP000350.7, KRTAP3-4P, PIGFP3, RP11-248B24.5, TXNP7,
CTD-2336O2.4, RP11-335M9.1, CARS1P2, NR1H5P, RP11-402P6.5, RP11-484M3.5, TXNL1P1, IGHD3-10, DEFT1P, RP11-280K24.6, ZNF519P2, DEFA7P, COX6CP12, MARK2P14, IGHV3-57, IGHVII-15-1, RP11-216F5.1, SNRPGP19, RP11-68I18.2, IMMP1LP2, KRTAP12-3, RP3-437C15.2, DUXAP6, MRPL57P7, TRAJ55,
RP11-745A24.3, YPEL5P3, SYF2P1, OR5BE1P, SIGLEC28P, H4C7, RP5-1033K19.2, VWA8P1, KIR2DL5A, RP11-292K15.1, CTD-2127O16.2, RP11-346K17.3, HMGB1P32, RP11-360K13.2, RP11-893G17.4, RP11-289I10.3, RP11-314A15.3, OR4P1P, ENPP7P13, EXOGP1, RP11-810F22.1, RP3-354N19.1, OR10AG1, RP1-207H1.2, KCTD19,
RP4-562D20.2, PCNPP2, IGHVIII-67-2, RP4-753D5.3, MBD3L4, RAC1P1, ARAFP2, PRSS58, AC005178.1, MTCO2P6, RP11-822P1.1, MTND3P17, RP5-1024G6.9, MRPS17P5, OR51P1P, RP11-1277H1.3, RP11-79J24.1, RP11-419L9.1, ADAM2, OR5T1, PGBD4P6, OR4T1P, RP11-359P18.1, AC073465.2, RP5-1116H23.1,
OR8U8, AB019438.66, KRTAP3-3, LEUTX, RP11-657G5.2, ELK1P1, RP11-362M19.1, AP000362.1, BSNDP4, WBP1LP3, RP11-432M8.2, PIGPP2, RP1-73A14.2, DRAXINP1, RP11-131J4.12, RP11-341A22.1, DEFB108A, BRK1P2, CHEK2P3, PRR20FP, RAB28P1, RP1-81D8.6, IGHV3-32, AC008173.1, IGLVI-68,
RP11-12P19.2, RP11-149P14.1, OR4A15, RP3-491M17.1, RP11-341G2.3, RP11-25P11.2, KRTAP19-4, OR4C50P, CST9LP2, CTD-2526A2.6, RP11-841C19.4, AC079987.2, RBM22P12, RP11-56P9.8, RP11-696N14.3, PYY3, RP11-75A5.1, SSU72L3, RP11-242C24.3, OR5L1, TOMM22P1, IGHVIII-20-2, CTD-2011G17.1, DUXAP2, YRDCP3,
OR4X1, CLUHP11, RP11-107P7.2, RP13-644M16.3, RP1-81D8.5, DEFB107A, AC151960.1, RP11-369J21.11, CTD-3093M3.1, MTCYBP9, SERPINA7P1, UBA52P9, RP11-164N20.2, RP11-814M22.2, CTD-2206N4.1, CTD-2309H9.4, OFD1P18Y, RP11-593P24.4, RP11-5C23.4, RP11-529A4.5, HMGN2P26, MTND4LP17, OR52E3P, RP11-421B23.2, OR5G5P
